Hoxc12 (homeobox C12)
Mus musculus, DoRothEA, low-confidence levels D and E

Confidence scale: A (highest, curated) to E (lowest, predicted from motifs or co-expression)

Confidence E, positive mode of regulation (397):
Ranbp3, Erc2, Musk, Barhl2, Noazfp, Phykpl, Gnat1, Ehmt1, Tbc1d23, Gas2, Cnot11, Ccdc186, Cep192, Fdft1, Glis3, Tbc1d4, Sanbr, Nek4, Tor1aip2, Arhgap29, Frmd6, Tsacc, Mbd5, Acsm4, Rev3l,
Gtf2h1, Prelid2, Cdc50a, Cask, Tex11, Dact1, Abcf1, Snai3, Jakmip1, Rgs21, Gys2, Mideas, Kif1a, Ccdc177, Prrt3, Naa60, N4bp2l2, Cops8, Cplane1, Kxd1, Exoc8, Yes1, Psph, Tmem131l, Samd12,
Map3k13, Tbc1d12, Dbr1, Abca5, Iqcf5, Arhgef7, Yju2b, Oip5, Mocs1, Higd2a, Creb5, Lmbr1, Ube2u, Dydc2, Ncbp3, Dnajc19, Aven, Cc2d2a, Kcnk10, Ccdc80, Plekhb2, Phkg2, Ythdf2, Smpd2, Tcf19,
Ints4, Fbxo9, Adprh, Eid2b, Sidt1, Pithd1, Slc35e3, Hoxc6, Unc45a, Or9i14, Procr, Gon4l, Polr2g, Akr1d1, Hoxb3, Phldb2, Srrm4, Gpr18, Csnk1a1, Rfc1, Emc8, Nmnat3, Ncr1, Prkab1, Sh3bp1,
Scml2, Caps2, Trim21, Fjx1, Or8a1b, Or8a1, Kdm1a, Dgcr6, Omg, Pip4p1, Rpp21, Srpx2, Pcbp3, Dlst, Clnk, Lmo3, E4f1, Hus1b, Ints7, Myef2, Dyrk4, Marchf10, Zfp738, G6pd2, Psen2,
Or5a21, Piwil2, Fez2, Gpatch8, Slc12a1, Aldh8a1, Wwp2, Mrpl51, Spdl1, Hnrnpd, Cdh7, Aoc1l1, Fat4, Rfpl4, Ppfia4, 2510039O18Rik, Ccdc88a, Trpm8, Kcne4, Snx12, Cacnb4, Gulp1, Tnfsf10, Shc1, Gne,
Gdf7, Brip1, Nusap1, Nmd3, Slc30a5, Ndrg1, Cst7, Chd5, Dst, Pygo1, B3gnt5, Phf21b, Tgif1, Ggct, Or2b6, G6pdx, Tyw5, Myb, Stmnd1, Homez, Larp4, Myo19, F11, Rhbdl3, Ddx28,
Tpp1, Elp3, Hnmt, Grhl2, Tanc2, Zp3, Prom2, Arln, Oxr1, Cysltr1, Slc27a2, Taf7l, Slc31a1, Wee2, Slc35f1, Ppp1r11, Fbxo25, Usp54, Cdadc1, Gpr101, Cntn6, Ndufs3, Dctn1, Gpatch2, Mbd3,
Or9i1b, Pycr2, Atp10b, Xrn1, Prpf19, Lipt1, Slitrk2, Dennd2b, Crygn, Vps13a, Stk31, Cd40lg, Txnip, Trp53i11, Clca2, Mrps18c, Kank1, Lrba, Cdc14a, Med12, Adnp, Aoc1, Gpr137b, Sytl2, Ipo8,
Qdpr, Mettl13, Hoxc4, Kcnip4, Ncln, Ebag9, Csde1, Prss23, Slc1a3, Plet1, Hoxc5, Hipk3, Prdm6, Tdrp, St18, Tubgcp5, Dnajb2, Dhx35, Lrp1b, Tshz2, Kctd3, Dph5, Hbs1l, Atp10d, Arhgef2,
Dlat, Ice2, Adar, Sae1, Edc4, Uimc1, Akap3, Tmod3, Tnip1, Crls1, Cchcr1, Acvr1b, 2310022B05Rik, Repin1, Tcerg1, Ackr4, Tjp2, Rrp7a, Fkbp15, Czib, Macf1, Spon1, Sin3b, Cct3, Or8b3,
Angptl1, Atp13a5, Nupr2, Herc2, Gimd1, Rbm26, Eprs1, Tmem217, Clp1, Ginm1, Zfp454, Gas1, Pcf11, Arhgap28, Hoxb8, Guca2b, Mef2a, Snd1, Ripk3, Itm2b, Chodl, Pisd, Timm13, Srprb, Cox16,
Hoxa5, Shoc2, Cox4i1, Krt1, Mgat4d, Tmem170, Itgb2, Pgap4, Lyst, Paf1, Col18a1, Cela2a, Slc13a1, Slc9a6, Tpx2, Or8s16, Cpvl, Rhou, Tmtc4, Ikbkg, Oplah, Zfp595, Or2t35, Ncapd2, Gcnt2,
Trim44, Slc25a45, Ptprm, Hoxa10, Tsga10, AU021092, Igsf3, Ttpa, Mphosph9, Or8b3b, Aarsd1, Tes, Sox13, Btbd7, Aoc1l3, Pcca, Taf7l2, Plac1, Or4d5, Ptk2b, Gnptab, Ccl28, Zfp457, Nms, Aurkc,
Tmem43, Fgd5, Cenpm, Gpr35, Tlr3, Sncaip, Phactr3, Asic5, Ubr1, Stim1, Ubr4, Aoc1l2, Or9i1, Mpp7, Eno4, Uaca, Edrf1, Ank2, Rimkla, Nt5c, Dock8, Crhr1, Fam181a, Eml4, Ptp4a1,
Calhm5, Adamtsl1, Hoxb5, Ago3, Mrps15, Tti2, Patj, Zfp953, Kdm6a, Tapbpl, Ylpm1, Nemp2, Tbx15, Bfsp2, Lrrn3, Slc3a2, Amotl2, Cdc42bpb, Frmd4b, Txndc2, Celf1, Sim2
